SEMG1 (Homo sapiens): relations recorded in curated interaction databases

SEMG1 interacts with ACE2 (BioGRID) [PMID 36057605]; ACP3 (BioGRID) [PMID 24981860]; AQP12B (BioGRID) [PMID 33961781]; AZGP1 (BioGRID) [PMID 24981860]; BAZ1B (BioGRID) [PMID 31753913]; BHLHE23 (BioGRID) [PMID 33961781]; BSPRY (IntAct/BioGRID) [PMID 28514442, 33961781]; CD27 (IntAct/BioGRID) [PMID 26186194, 28514442, 33961781]; CDK2 (BioGRID) [PMID 21319273]; CECR2 (BioGRID) [PMID 31753913]; CLU (BioGRID) [PMID 17567961]; CNGA3 (IntAct/BioGRID) [PMID 28514442, 33961781]; COL4A2 (BioGRID) [PMID 26186194]; COLGALT2 (IntAct/BioGRID) [PMID 26186194, 28514442, 33961781]; DHH (BioGRID) [PMID 33961781]; DLX6 (BioGRID) [PMID 33961781]; EAF1 (IntAct/BioGRID) [PMID 32296183]; EPB41L5 (BioGRID) [PMID 33961781]; EPHA10 (IntAct/BioGRID) [PMID 35384245]; ESR1 (IntAct) [PMID 25604459]; ESR2 (BioGRID) [PMID 29509190]; EYA3 (BioGRID) [PMID 28675297]; EZH2 (BioGRID) [PMID 36517590]; FANCD2 (BioGRID) [PMID 31180492]; FBXW4 (BioGRID) [PMID 23658844].
SEMG1 interacts with FKBP14 (BioGRID) [PMID 33961781]; FOXP3 (BioGRID) [PMID 33961781]; FTH1 (IntAct/BioGRID) [PMID 28514442, 33961781]; HACD1 (IntAct/BioGRID) [PMID 26186194, 28514442, 33961781]; HAT1 (IntAct/BioGRID) [PMID 24981860]; IFNW1 (BioGRID) [PMID 33961781]; JUN (IntAct) [PMID 25609649]; KIF2C (BioGRID) [PMID 33961781]; KIR2DL4 (BioGRID) [PMID 33961781]; KLK2 (HPRD) [PMID 10411640]; KLK3 (BioGRID/HPRD) [PMID 11027412, 24981860]; LINC02908 (IntAct/BioGRID) [PMID 28514442, 33961781]; LOXL2 (BioGRID) [PMID 31409639]; LRP2 (BioGRID) [PMID 33961781]; LSM14B (IntAct/BioGRID) [PMID 26186194, 28514442, 33961781]; LYZL6 (BioGRID) [PMID 33961781]; MAPK8IP2 (BioGRID) [PMID 33961781]; MAT2B (BioGRID) [PMID 33961781]; MRPL46 (BioGRID) [PMID 33961781]; MSMB (BioGRID) [PMID 24981860]; MSS51 (IntAct/BioGRID) [PMID 28514442, 33961781]; MTIF3 (BioGRID) [PMID 33961781]; NEK2 (BioGRID) [PMID 29863498]; NFKB1 (IntAct) [PMID 25609649]; NSUN7 (IntAct/BioGRID) [PMID 26186194, 28514442, 33961781].
SEMG1 interacts with NUPR1 (IntAct/BioGRID) [PMID 28514442, 33961781]; NXPH3 (BioGRID) [PMID 33961781]; NYAP2 (BioGRID) [PMID 33961781]; OR13G1 (BioGRID) [PMID 33961781]; OTOP1 (BioGRID) [PMID 33961781]; PCDHB16 (IntAct/BioGRID) [PMID 28514442, 33961781]; PHETA2 (IntAct/BioGRID) [PMID 28514442, 33961781]; PIK3R2 (IntAct/BioGRID) [PMID 19380743]; PINK1 (BioGRID) [PMID 31300519]; PKD2L2 (BioGRID) [PMID 33961781]; PLCZ1 (IntAct/BioGRID) [PMID 26186194, 28514442, 33961781]; POLL (IntAct/BioGRID) [PMID 26186194, 28514442, 33961781]; PPP2R2B (BioGRID) [PMID 33961781]; PRKCA (HPRD) [PMID 12399526]; PRSS1 (BioGRID) [PMID 24981860]; PSMB9 (BioGRID) [PMID 26186194]; PTK7 (IntAct/BioGRID) [PMID 32707033]; PTPRF (BioGRID) [PMID 25458010]; RDH11 (BioGRID) [PMID 33961781]; RNLS (IntAct) [PMID 30456273]; SAV1 (IntAct/BioGRID) [PMID 26186194, 28514442, 33961781]; SEH1L (BioGRID) [PMID 24981860]; SEMG2 (BioGRID/HPRD) [PMID 9523691, 24981860]; SLC22A13 (IntAct/BioGRID) [PMID 28514442, 33961781]; SLC39A7 (BioGRID) [PMID 33961781].
SEMG1 interacts with SNTB2 (BioGRID) [PMID 33961781]; SOX2 (BioGRID) [PMID 34732716]; SP6 (BioGRID) [PMID 33961781]; SYT16 (IntAct/BioGRID) [PMID 28514442, 33961781]; TET2 (IntAct/BioGRID) [PMID 28514442, 33961781]; TEX101 (IntAct/BioGRID) [PMID 30097533]; TGM1 (HPRD) [PMID 9523691]; TIMD4 (BioGRID) [PMID 33961781]; TM2D3 (BioGRID) [PMID 33961781]; TPPP (BioGRID) [PMID 33961781]; TUBA1B (BioGRID) [PMID 24981860]; TXNDC16 (BioGRID) [PMID 33961781]; UBQLN2 (IntAct/BioGRID) [PMID 32296183]; UBQLN4 (IntAct/BioGRID/HPRD) [PMID 16713569]; UNC50 (BioGRID) [PMID 33961781]; ZNF330 (BioGRID) [PMID 33961781]; ZNF550 (BioGRID) [PMID 33961781]; ZSWIM2 (IntAct/BioGRID) [PMID 28514442, 33961781].